Organism: Sus scrofa
Source: Gene Ontology annotations
Aspect: biological process
Evidence codes: IEA electronic annotation

Genes annotated directly (1):
- CDT1 (chromatin licensing and DNA replication factor 1): involved in, IEA

Further genes annotated to more specific terms (1):
MAPK13

GO term: response to sorbitol
Any process that results in a change in state or activity of a cell or an organism (in terms of movement, secretion, enzyme production, gene expression, etc.) as a result of a sorbitol stimulus.
Identifier: GO:0072708
Synonyms: response to glucitol
Parent terms: is a response to carbohydrate
Child terms with annotated genes: cellular response to sorbitol (1)
